Phenotype: normal protein localization to autophagic structure
Species: Schizosaccharomyces pombe
Database: PomBase single-locus phenotype annotations
Description: A cell phenotype in which the localization of a protein to autophagic structure is normal (i.e. indistinguishable from wild type).
Identifier: FYPO:0008387
Parent terms: is a normal protein localization

Genes whose perturbation gives this phenotype (1):
- hva22 (ER membrane organization protein, HVA22/TB2/DP1 family protein): hva22delta (deletion, microscopy) PMID:37939137
